Organism: Homo sapiens
Source: Enrichr library BioPlex 2017
Set type: proteins that physically interact with the named protein or belong to its complex
Resource: http://bioplex.hms.harvard.edu/

Genes (16):
- DDX20 (DEAD-box helicase 20)
- CPNE7 (copine 7)
- NCKIPSD (NCK interacting protein with SH3 domain)
- SMN2 (survival of motor neuron 2, centromeric)
- SNRNP70 (small nuclear ribonucleoprotein U1 subunit 70)
- SIGLECL1 (SIGLEC family like 1)
- SNRPG (small nuclear ribonucleoprotein polypeptide G)
- SNRPN (small nuclear ribonucleoprotein polypeptide N)
- SNRPF (small nuclear ribonucleoprotein polypeptide F)
- STRAP (serine/threonine kinase receptor associated protein)
- SNRPE (small nuclear ribonucleoprotein polypeptide E)
- KLHL8 (kelch like family member 8)
- GEMIN6 (gem nuclear organelle associated protein 6)
- GEMIN7 (gem nuclear organelle associated protein 7)
- P2RY12 (purinergic receptor P2Y12)
- GEMIN2 (gem nuclear organelle associated protein 2)

Gene set: GEMIN8
